Intestinal carcinoma
Homo sapiens, Enrichr library DisGeNET

Set type: genes associated with a disease
Resource: https://www.disgenet.org

Genes (9):
- APOC3 (apolipoprotein C3)
- CAV1 (caveolin 1)
- EPCAM (epithelial cell adhesion molecule)
- EPHB2 (EPH receptor B2)
- HNF4A (hepatocyte nuclear factor 4 alpha)
- ITGAV (integrin subunit alpha V)
- MAPK1 (mitogen-activated protein kinase 1)
- OAT (ornithine aminotransferase)
- SULT2A1 (sulfotransferase family 2A member 1)
